error-prone translesion synthesis (GO:0042276)
Mus musculus, miEAA, GO Annotations indirect mature

microRNAs (6):
mmu-miR-15a-5p mmu-miR-17-5p mmu-miR-30e-5p mmu-miR-340-5p mmu-miR-362-5p mmu-miR-7b-5p
